Transcription factor: SCX (scleraxis bHLH transcription factor)
Species: Homo sapiens
Database: ChEA3 tissue library, breast
Content: genes co-expressed with the factor in samples of this tissue

Co-expressed genes (300):
RP11-419C5.3, AP000593.5, GLI4, CLEC18C, CIMAP1B, COL11A2, ADGRB1, ADCK5, PLEKHN1, CLEC18B, OPLAH, CHKB-CPT1B, MAPK15, TRABD, ACAN, CLEC18A, BOP1, KIFC2, ADAMTS13, HDAC10, CPT1B, PPP1R16A, SAP25, MROH1, ZFTRAF1,
ARHGAP39, CPSF1, EXTL1, WWP2, SHARPIN, DENND6B, AC243945.1, GPAA1, PRSS33, NRBP2, PARP10, SLC38A9, VPS9D1, MAPK11, RECQL4, PTP4A3, NOXA1, CHKB, OBSCN, SCRIB, ZNF316, HSF1, EPS8L2, TSNARE1, TYMP,
FASTK, TUBGCP6, SCO2, HAGHL, SMTN, IGHV1-69, PERM1, ACHE, MTSS2, LMF2, TRMT2A, CH17-39B16.5, RP11-259G18.2, SEPTIN5, LZTR1, RHBDF1, RP11-368J22.2, PPP6R2, SELENOO, PRR22, RP11-192H23.4, FBXL6, RHPN1, HK3, RHOT2,
CHTF18, RP11-514P8.6, CDK5RAP3, U82695.9, SULT1A3, ANKRD11, TOP3B, PI4KAP1, RP11-34P13.15, TCIRG1, KMT2B, ARSA, AP5Z1, ZC3H3, QRICH2, TNK2, GFUS, ASCC2, ACAP3, LRCH4, NPR2, C1orf159, ASIC3, FBN3, RP5-867C24.1,
CCS, PTOV1, MDFI, PI4KAP2, AGAP3, MTND5P12, PPIL2, ZFP41, MIIP, LIME1, SNAPC4, RP11-546M4.1, CLASRP, LMF1, PNKP, C15orf40, CAPN15, MYL5, AP000347.4, ZNF692, MIB2, SPPL2B, ATAD3B, UPK3BL1, SH2B2,
ZNF276, SH3GL1P3, DNASE1L2, CCDC154, ZNF862, TAF1C, YJEFN3, PIDD1, RP11-274B21.3, D2HGDH, SLC12A9, PAXX, WASHC1, SLC67A1, ABHD16B, MAFK, RP4-669P10.19, TCF25, IDUA, TAFAZZIN, KCTD13, INPP5E, UBALD1, PLXNA3, SPDYE10,
IGHG4, FAHD2CP, MAPK8IP3, TRMT1, DMPK, GIGYF1, ANAPC2, E4F1, GALNT17, BICDL2, LCAT, MMP25, ZDHHC8, PAQR6, C8orf82, CLDN9, NPIPB3, GGA1, AC009120.3, RP11-1070B7.2, MROH6, SAPCD1, CCDC78, MAN2C1, CENPT,
RABEP2, NPIPA7, MAPK12, ENKD1, HSF4, DPP7, B4GALNT4, GET4, INPPL1, IGLJ3, RPS3AP25, GSDMD, OGFR, PNPLA7, ATG4B, FBRSL1, DRD4, FAM156B, RP11-252A24.8, ABHD11, METTL26, PIGQ, LRRC24, GPT, TMEM259,
PDZD4, PPP1R13L, AGER, DENND4B, YJU2B, HMG20B, TRAPPC14, ADM5, ZNF205, PLXNB1, THBS3, MAP3K10, HOOK2, MICAL1, GPSM1, TNFRSF25, MT-ND6, FAM193B, NPIPB5, NPIPA1, SLC9A3, ZNF783, PPP1R12C, NME3, KRT18P5,
ZMIZ2, SLC75A1, RAB4B, ARHGAP8, SGSM2, EVPL, CFAP410, BICRA, RTEL1-TNFRSF6B, DCST2, LPIN3, IRF3, ARHGEF1, AP1G2, AGAP6, PKD1, ANKRD13D, DGAT1, TMEM86B, TECPR1, RP11-231C14.4, CCDC159, PKD1P6, PCED1A, MICALL2,
CC2D1A, TMEM175, RHBDD3, PLA2G4B, RAB40C, PRKRIP1, BRF1, PLXNB3, ARRDC1, DPH7, DGKQ, PLCB2, MAMDC4, TP53I13, DRC4, ARHGAP33, WASH2P, RING1, CA11, NKTR, WDR97, PANX2, ATP13A1, CSPP1, WASH6P,
CDK10, SLX1A, PLXNB2, INTS11, SPDYE9, SYMPK, TBX1, CLCN7, POMT1, AFG3L1P, CRB2, NAPRT, CYP2D7, HEXD, NPDC1, MTATP6P1, TEPSIN, MMP23B, PIM3, SPDYE11, COL27A1, FO538757.1, TBC1D17, WASH3P, DCAF15
